Organism: Gallus gallus
Source: miEAA, miRBase Chromosomes mature

microRNAs (6):
gga-miR-12247-3p, gga-miR-12247-5p, gga-miR-2188-3p, gga-miR-2188-5p, gga-miR-6576-3p, gga-miR-6576-5p

microRNA set: Chromosome 22
